# Acute retention of urine

Organism: Homo sapiens
Source: DisGeNET, all sources
Class: Sign or Symptom

Score below 0.1, mostly text-mined (6):
KLK3 AKT1 PTK2B TCF21 SMUG1 CORO7

UMLS: C0341742
